Disease: glycogen storage disease V
Species: Homo sapiens
Database: GenCC gene-disease validity submissions
Identifier: MONDO:0009293

Genes (1):
- PYGM (glycogen phosphorylase, muscle associated): limited (autosomal dominant, Ambry Genetics); definitive (autosomal recessive, ClinGen) PMID:11568145 PMID:11809171; strong (autosomal recessive, Genomics England PanelApp); strong (autosomal recessive, Labcorp Genetics (formerly Invitae)) PMID:8316268 PMID:11706962; 3 more
